Phenotype: Aplasia/Hypoplasia involving the pelvis
Species: Homo sapiens
Database: Human Phenotype Ontology gene annotations
Identifier: HP:0009103
Synonyms: Absent/small pelvis; Absent/underdeveloped pelvis
Parent terms: is a Abnormal pelvic girdle bone morphology
Child terms with annotated genes: Hypoplastic pelvis (15); Aplasia/Hypoplasia of the pubic bone (21); Aplasia/Hypoplasia involving the femoral head and neck (52)

Genes with this phenotype in their diseases (4):
- WNT3 (Wnt family member 3): Tetraamelia-multiple malformations syndrome (ORPHA:3301, very frequent)
- TBX4 (T-box transcription factor 4): Tetraamelia-multiple malformations syndrome (ORPHA:3301, very frequent)
- RSPO2 (R-spondin 2): Tetraamelia-multiple malformations syndrome (ORPHA:3301, very frequent)
- WNT7A (Wnt family member 7A): Phocomelia, Schinzel type (ORPHA:2879, very frequent)

Further genes annotated to more specific terms (75):
ABCC9 AIFM1 B3GALT6 BMPR1B BNIP1 CANT1 CCDC8 CCN2 CCN6 CEP120 CFAP410 CHD4 CHST3 COL11A2 COL2A1 COL9A1 COMP CPLX1 CTBP1 CTC1 CUL7 DDRGK1 DLK1 ERCC6 ERCC8
EXOC6B FGFR2 FGFR3 FN1 GNPNAT1 HSPG2 IDUA IFNGR1 IFT140 IFT54 IHH INPPL1 INTU KAT6B LBR LETM1 MATN3 MBTPS1 MEG3 MIR140 MMP9 MTX2 NANS NELFA NSD2
NSDHL OBSL1 PEX5 PIGG PIK3C2A POC1A POP1 PRG4 RAD21 RSPRY1 RTL1 RUNX2 SETBP1 SHOX SLC10A7 SLC13A1 SLC26A2 SLC39A13 SMARCAL1 TBX15 TMEM67 TONSL TRAPPC2 TRPV4 XYLT1
